microRNA set: NFIC
Species: Homo sapiens
Database: miEAA, NPInter mature

microRNAs (23):
hsa-miR-106a-3p hsa-miR-106b-3p hsa-miR-124-3p hsa-miR-1271-5p hsa-miR-147b-3p hsa-miR-17-3p hsa-miR-182-3p hsa-miR-191-3p hsa-miR-19a-3p hsa-miR-19b-1-5p hsa-miR-20a-3p hsa-miR-20b-3p hsa-miR-31-3p hsa-miR-339-5p hsa-miR-423-5p hsa-miR-494-3p hsa-miR-519d-3p hsa-miR-526b-3p hsa-miR-670-5p hsa-miR-7-2-3p hsa-miR-9-3p hsa-miR-93-3p hsa-miR-96-3p
